Disease: cryptogenic organizing pneumonia
Species: Homo sapiens
Database: Rat Genome Database disease ontology annotations
Description: An idiopathic interstitial pneumonia characterized by lung inflammation and scarring that obstructs the small airways and air sacs of the lungs (alveoli). A flu-like illness, with a cough, fever, a feeling of illness (malaise), fatigue, and weight loss, heralds the onset in about 50% of people. Frequent presence of crackling sounds (called Velcro crackles) when the doctor listens with a stethoscope.
Identifier: DOID:0050157
Synonyms: BOOP; bronchiolitis obliterans organising pneumonia; bronchiolitis obliterans organizing pneumonia; cryptogenic organising pneumonia; Cryptogenic organising pneumonitis; Cryptogenic Organizing Pneumonias
Parent terms: is a idiopathic interstitial pneumonia; is a Organizing Pneumonia
Evidence codes: IEP expression pattern

Genes annotated directly (2):
- TNFRSF1B (TNF receptor superfamily member 1B): IEP PMID:21144722
- TNFRSF1A (TNF receptor superfamily member 1A): IEP PMID:21144722
